EPYC (Homo sapiens): relations recorded in MSigDB transcription factor motif sets

EPYC has its expression controlled by FOXL1; IRF1; PDX1; ZHX2.